hexose metabolic process
Xenopus laevis, Gene Ontology annotations

The chemical reactions and pathways involving a hexose, any monosaccharide with a chain of six carbon atoms in the molecule.

Identifier: GO:0019318
Synonyms: hexose metabolism
Parent terms: is a monosaccharide metabolic process
Child terms with annotated genes: fructose metabolic process (7); fucose metabolic process (3); glucose metabolic process (36); galactose metabolic process (6); mannose metabolic process (6); hexose biosynthetic process (21); hexose catabolic process (3)
Aspect: biological process
Evidence codes: IEA electronic annotation

Genes annotated directly: acts upstream of or within, IEA (7):
- galm.L (galactose mutarotase (aldose 1-epimerase) L homeolog)
- gck.L (glucokinase (hexokinase 4) L homeolog)
- hk1.L (hexokinase 1 L homeolog)
- hk3.L (hexokinase 3 L homeolog)
- hk3.S (hexokinase 3 S homeolog)
- hkdc1.L (hexokinase domain containing 1 L homeolog)
- hkdc1.S (hexokinase domain containing 1 S homeolog)

Further genes annotated to more specific terms (52):
- fbp1.L (fructose-bisphosphatase 1 L homeolog)
- fbp1.S (fructose-bisphosphatase 1 S homeolog)
- fbp2.L (fructose-bisphosphatase 2 L homeolog)
- foxk2.L (forkhead box K2 L homeolog)
- fuca1.L (alpha-L-fucosidase 1 L homeolog)
- fuca1.S (alpha-L-fucosidase 1 S homeolog)
- fuca2.L (alpha-L-fucosidase 2 L homeolog)
- g6pc1.2.L (glucose-6-phosphatase, catalytic subunit 1, gene 2 L homeolog)
- g6pc1.2.S (glucose-6-phosphatase, catalytic subunit 1, gene 2 S homeolog)
- g6pc1.3.L (glucose-6-phosphatase, catalytic subunit 1, gene 3 L homeolog)
- g6pc1.3.S (glucose-6-phosphatase, catalytic subunit 1, gene 3 S homeolog)
- g6pc1.L (glucose-6-phosphatase, catalytic subunit 1, gene 1 L homeolog)
- g6pc1.S (glucose-6-phosphatase, catalytic subunit 1, gene 1 S homeolog)
- g6pc3.L (glucose 6 phosphatase, catalytic 3 L homeolog)
- g6pd.L (glucose-6-phosphate dehydrogenase L homeolog)
- gale.L (UDP-galactose-4-epimerase L homeolog)
- gale.S (UDP-galactose-4-epimerase S homeolog)
- galk1.L (galactokinase 1 L homeolog)
- galk2.L (galactokinase 2 L homeolog)
- galt.S (galactose-1-phosphate uridylyltransferase S homeolog)
- gapdh.L (glyceraldehyde-3-phosphate dehydrogenase L homeolog)
- gapdh.S (glyceraldehyde-3-phosphate dehydrogenase S homeolog)
- gdpgp1.S (GDP-D-glucose phosphorylase 1 S homeolog)
- gpi.L (glucose-6-phosphate isomerase L homeolog)
- gpi.S (glucose-6-phosphate isomerase S homeolog)
- h6pd.L (hexose-6-phosphate dehydrogenase (glucose 1-dehydrogenase) L homeolog)
- h6pd.S (hexose-6-phosphate dehydrogenase (glucose 1-dehydrogenase) S homeolog)
- ins.L (insulin L homeolog)
- ins.S (insulin S homeolog)
- khk.S (ketohexokinase S homeolog)
- man2a1.L (mannosidase, alpha, class 2A, member 1 L homeolog)
- man2a2.L (mannosidase, alpha, class 2A, member 2 L homeolog)
- man2a2.S (mannosidase, alpha, class 2A, member 2 S homeolog)
- man2b1.L (mannosidase, alpha, class 2B, member 1 L homeolog)
- man2b2.L (mannosidase, alpha, class 2B, member 2 L homeolog)
- man2c1.L (mannosidase, alpha, class 2C, member 1 L homeolog)
- pc.L (pyruvate carboxylase L homeolog)
- pck1.L (phosphoenolpyruvate carboxykinase 1 L homeolog)
- pck1.S (phosphoenolpyruvate carboxykinase 1 S homeolog)
- pck2.L (phosphoenolpyruvate carboxykinase 2 (mitochondrial) L homeolog)
- pck2.S (phosphoenolpyruvate carboxykinase 2 (mitochondrial) S homeolog)
- pfkfb1.S (6-phosphofructo-2-kinase/fructose-2,6-biphosphatase 1 S homeolog)
- pfkfb2.L (6-phosphofructo-2-kinase/fructose-2,6-biphosphatase 2 L homeolog)
- pfkfb3.L (6-phosphofructo-2-kinase/fructose-2,6-biphosphatase 3 L homeolog)
- pfkfb3.S (6-phosphofructo-2-kinase/fructose-2,6-biphosphatase 3 S homeolog)
- pfkfb4.L (6-phosphofructo-2-kinase/fructose-2,6-biphosphatase 4 L homeolog)
- pfkfb4.S (6-phosphofructo-2-kinase/fructose-2,6-biphosphatase 4 S homeolog)
- ppargc1a.L (PPARG coactivator 1 alpha L homeolog)
- ppargc1a.S (PPARG coactivator 1 alpha S homeolog)
- tfap2b.L (transcription factor AP-2 beta L homeolog)
- tpi1.L (triosephosphate isomerase 1 L homeolog)
- tpi1.S (triosephosphate isomerase 1 S homeolog)
